# activated CD4-positive, alpha-beta T cell proliferation

Organism: Rattus norvegicus
Source: Gene Ontology annotations
Aspect: biological process
Evidence codes: ISO sequence orthology

The expansion of an activated CD4-positive, alpha-beta T cell population by cell division.

Shown not to apply (1):
- Tnfsf18 (TNF superfamily member 18): involved in, ISO

Identifier: GO:0035741
Parent terms: is a CD4-positive, alpha-beta T cell proliferation
